site of double-strand break
Bos taurus, Gene Ontology annotations

A region of a chromosome at which a DNA double-strand break has occurred. DNA damage signaling and repair proteins accumulate at the lesion to respond to the damage and repair the DNA to form a continuous DNA helix.

Identifier: GO:0035861
Synonyms: site of DSB
Parent terms: is a site of DNA damage
Aspect: cellular component
Evidence codes: IBA biological aspect of ancestor; IEA electronic annotation; ISS sequence or structural similarity

Genes annotated directly (21):
- RNF169 (ring finger protein 169): is active in, IBA | located in, ISS; IEA
- TONSL (tonsoku like, DNA repair protein): is active in, IEA; ISS
- CYREN (cell cycle regulator of NHEJ): is active in, IBA; IEA
- PRPF19 (pre-mRNA processing factor 19): located in, ISS; IEA
- SIRT7 (sirtuin 7): located in, ISS; IEA
- RNF168 (ring finger protein 168): is active in, IBA | located in, ISS
- SLF1 (SMC5-SMC6 complex localization factor 1): located in, IEA; ISS | is active in, IBA
- UIMC1 (ubiquitin interaction motif containing 1): is active in, IBA; IEA
- UFL1 (UFM1 specific ligase 1): located in, IEA; ISS
- RFWD3 (ring finger and WD repeat domain 3): colocalizes with, IEA
- RNF8 (ring finger protein 8): is active in, IBA | located in, ISS
- VCP (valosin containing protein): located in, IEA; ISS
- RNF138 (ring finger protein 138): located in, IEA; ISS | is active in, IBA
- POLH (DNA polymerase eta): is active in, IBA | located in, IEA
- SLF2 (SMC5-SMC6 complex localization factor 2): is active in, IBA | located in, IEA
- MDC1 (mediator of DNA damage checkpoint 1): is active in, IBA; IEA
- RAD51 (RAD51 recombinase): is active in, ISS; IEA | located in, IEA
- TP53BP1 (tumor protein p53 binding protein 1): is active in, IBA | located in, IEA
- APLF (aprataxin and PNKP like factor): is active in, ISS; IBA
- WRAP53 (WD repeat containing antisense to TP53): located in, IEA; ISS
- CGAS (cyclic GMP-AMP synthase): is active in, IBA | located in, ISS

Genes annotated directly: located in, IEA (14):
- INIP (INTS3 and NABP interacting protein)
- INTS3 (integrator complex subunit 3)
- RIF1 (replication timing regulatory factor 1)
- PAXX (PAXX non-homologous end joining factor)
- TIMELESS (timeless circadian regulator)
- HELLS (helicase, lymphoid specific)
- LOC524768 (lysine-specific demethylase 4D)
- NBN (nibrin)
- PHF1 (PHD finger protein 1)
- RAD18 (RAD18 E3 ubiquitin protein ligase)
- ATF2 (activating transcription factor 2)
- HELB (DNA helicase B)
- RAD50 (RAD50 double strand break repair protein)
- WAS (WASP actin nucleation promoting factor)

Genes annotated directly: is active in, IEA (11):
ASF1A, BRCA2, DMC1, KAT5, MBTD1, PNKP, POLQ, RAD17, RAD54L, SIRT6, SMARCA5

Genes annotated directly: is active in, IBA (9):
A0A3Q1MFW6, A0A3Q1MGF7, CNTD1, DDB1, HTATSF1, LOC112445002, SHLD1, WDR70, ZGRF1

Genes annotated directly: is active in, ISS (5):
CHD1L, DYNLL1, PARP1, RHNO1, STK38

Genes annotated directly: located in, ISS (10):
- ACTR2 (actin related protein 2)
- ARPC4 (actin related protein 2/3 complex subunit 4)
- ARPC2 (actin related protein 2/3 complex subunit 2)
- ACTR3 (actin related protein 3)
- SAMHD1 (SAM and HD domain containing deoxynucleoside triphosphate triphosphohydrolase 1)
- ARPC1A (actin related protein 2/3 complex subunit 1A)
- ARPC5 (actin related protein 2/3 complex subunit 5)
- SMARCAD1 (SWI/SNF-related, matrix-associated actin-dependent regulator of chromatin, subfamily a, containing DEAD/H box 1)
- SMARCAL1 (SWI/SNF related, matrix associated, actin dependent regulator of chromatin, subfamily a like 1)
- ARPC3 (actin related protein 2/3 complex subunit 3)
